Organism: Homo sapiens
Source: ChEA3 tissue library, breast
Content: genes co-expressed with the factor in samples of this tissue

Co-expressed genes (300):
FAM86B3P SFTPB RP11-822E23.4 SPN CYP4F24P GPR143YP MLIP NPAP1P2 AC006466.5 DUSP5P2 WFDC10A KCNQ2 GOLGA8R CST9LP2 PDE6C ZNF426 TXLNGY PGA4 CH17-8C20.4 PGA3 DNM1P34 TRIM50 USP9YP14 GFY RP3-384D21.2
RP11-308D16.2 AC138647.1 ALG1L13P RPL26P34 PRYP6 ZNF256 IGLV3-13 CEACAMP10 OR2N1P OR9I2P DNAH9 RYR1 CHCHD4P3 LMAN1L CLK4 RADIL RP11-260N14.1 USP9Y GSTM2 TPK1 RP5-965K10.3 RP11-451O13.1 MARK2P13 RDH16 RP11-350G8.4
TRBV22-1 UBTFL1 RP11-467J12.2 IFNNP RP11-353J17.3 CTD-2197M16.1 AC114755.4 TUBB2B SIGLEC18P HLA-DPA3 GFRA4 RP11-335E14.1 CSPG4P5 DNM1P49 OR52P2P OR10A2 MTCO3P41 RP11-431K24.2 AC009500.2 AC012362.3 DDX18P6 RP11-435I10.6 GSTM4 HNRNPCL3 CCDC38
RP11-810P12.1 ST13P5 OR7E1P OR4F1P RP11-2L13.1 RP11-645C24.4 RP13-34L8.7 HMGB3P19 RP11-15J10.8 SUB1P2 RGP1 OR7E15P FEN1P1 OR56B2 RP11-241I20.1 MTATP6P21 YWHABP1 RP11-132A1.6 CYP2A7 RP11-347C12.8 CTC-431G16.3 LL22NC03-84E4.13 CYP4A26P AL022344.2 PCNAP1
RP11-51L5.4 RP11-126F18.2 NOS2P1 RP11-77B22.1 OR4N1P PPIAP19 CHRND KDM5D RP11-57A19.4 HIPK4 RP11-407N8.4 RPSAP17 CECR2 USP17L27 USP17L28 USP17L29 USP17L30 OR2L3 RP11-560L11.1 IGHVII-26-2 RP11-146P2.1 CYP2A13 PANX3 SLC7A14 WFDC13
RP11-19P22.6 USP17L24 USP17L25 USP17L26 ONECUT1 RP11-325P15.1 DUX4L7 CUL1P1 HERC2P9 RP11-1114A5.6 FSCB SNRPGP3 RP11-347J14.4 RP11-121C6.4 IGLV3-26 RP11-885B4.2 MTCO3P35 OR1D3P CEACAMP11 AC026369.1 AC013442.1 BCO2 TTLL2 CES5A NELFA
KIR3DX1 ISCU CNOT4P1 CTD-2007F2.1 CST11 CYP2C9 MTATP6P22 NRBF2P4 MIOXP1 SLC22A8 AP000436.4 SCP2D1 DDX3Y IFNL4P1 ZNF343 RPS2P2 TBC1D3B CDC27P3 RP11-471B18.1 RPL21P112 FBXO31 GOLM2P1 RP11-810K23.6 RPS6P23 RPSAP62
ENPP7P13 ALG1L8P RP11-378I6.2 KLF17P2 ADAM6 HSD11B2 ZNF885P NAALADL1 RLBP1 RP11-566K19.5 ACSM2A OR5D16 RPL22P19 RP11-547L9.1 CHCHD2P5 LINC02898 TTC36 RPL29P30 ELOA2 RP11-72M10.8 OR7A5 WBP1LP10 RP11-666O2.1 TMEM114 CES3
RASEF RPS4Y1 BANF2 ADGB CH17-333M13.1 RASSF5 OTOL1 CTD-2206N4.4 OR2A9P SLC6A12 DMGDH UTY PTPN20 RP11-462H3.2 SIGLEC8 BSNDP4 KCNJ9 FTLP5 RNF112 AC012454.4 ZNF557 RPSAP63 GOLGA2P5 RP11-822E23.5 AC105339.1
PIGZ RP11-643N23.1 RP13-75G22.1 TCF21 ACSM2B DNAAF1 OR10AC1 IFT20 RP11-96J19.4 LCN12 KRT8P13 RPL31P47 CACNA1F ART4 BIN1 GUSBP1 FOXN3P1 CYP11A1 ADH4 SFTPA1 OR7E105P OR11H6 ACSF2 HTR1D RP11-579D7.8
RP5-1053E7.3 OR5B19P LECT2 RPL4P1 DEFB107A LRRC37A7P NLGN4Y HNF4A SMCO3 HAAO RP5-1063M23.3 COQ8A CYP4F2 TIMM21 ZFY TATDN3 IGHV3OR16-7 ZNF707 GTF2IP7 RP13-580B18.1 LHX3 GBP7 SLC27A5 RP11-736K12.1 GTF2IP20
KRT18P2 AZGP1P1 KIAA1755 HPR NDP LRRTM4 FAM90A17 HHIPL1 AKR1B15 AC092642.1 TPTE2P3 CYP3A51P RP11-697E2.12 VSTM1 DUX4L20 DUX4L22 DUX4L23 DUX4L24 CD5L CROCCP2 BEST3 RP1-43O17.2 LRTM2 RP11-74M13.4 FOXN4

Transcription factor: CUX2 (cut like homeobox 2)
